GO term: negative regulation of mRNA splicing, via spliceosome
Species: Danio rerio
Database: Gene Ontology annotations
Description: Any process that stops, prevents or reduces the rate or extent of mRNA splicing via a spliceosomal mechanism.
Identifier: GO:0048025
Synonyms: down regulation of nuclear mRNA splicing, via spliceosome; down-regulation of nuclear mRNA splicing, via spliceosome; downregulation of nuclear mRNA splicing, via spliceosome; negative regulation of nuclear mRNA splicing, via spliceosome
Parent terms: is a negative regulation of RNA splicing; is a regulation of mRNA splicing, via spliceosome; is a negative regulation of mRNA processing
Regulates: negatively regulates mRNA splicing, via spliceosome
Aspect: biological process
Evidence codes: IBA biological aspect of ancestor; IEA electronic annotation; IMP mutant phenotype; ISS sequence or structural similarity

Genes annotated directly (4):
- rbmx (RNA binding motif protein X-linked): involved in, ISS
- srsf10a (serine and arginine rich splicing factor 10a): involved in, IEA
- ybx1 (Y box binding protein 1): acts upstream of or within, IMP PMID:24040511
- zgc:110045 (zgc:110045): involved in, IBA
